Set: HP_SHORT_MIDDLE_PHALANX_OF_FINGER
Species: Homo sapiens
Database: MSigDB 2026.2.Hs, Human Phenotype Ontology
Description: Short middle phalanx of finger. Short (hypoplastic) middle phalanx of finger, affecting one or more fingers. [https://orcid.org/0000-0002-0736-9199]
Exact source: HP:0005819

Members (57):
- BMP2 (bone morphogenetic protein 2)
- BMP4 (bone morphogenetic protein 4)
- BMPR1B (bone morphogenetic protein receptor type 1B)
- CEP152 (centrosomal protein 152)
- COL10A1 (collagen type X alpha 1 chain)
- COL2A1 (collagen type II alpha 1 chain)
- DOCK6 (dedicator of cytokinesis 6)
- DVL1 (dishevelled segment polarity protein 1)
- EIF2AK3 (eukaryotic translation initiation factor 2 alpha kinase 3)
- ERF (ETS2 repressor factor)
- ERI1 (exoribonuclease 1)
- FGFR1 (fibroblast growth factor receptor 1)
- FGFR2 (fibroblast growth factor receptor 2)
- FGFR3 (fibroblast growth factor receptor 3)
- FIG4 (FIG4 phosphoinositide 5-phosphatase)
- GDF5 (growth differentiation factor 5)
- GJA1 (gap junction protein alpha 1)
- GMNN (geminin DNA replication inhibitor)
- GNB2 (G protein subunit beta 2)
- HOXA13 (homeobox A13)
- HOXD13 (homeobox D13)
- IFT140 (intraflagellar transport 140)
- IFT57 (intraflagellar transport 57)
- IGF2 (insulin like growth factor 2)
- IHH (Indian hedgehog signaling molecule)
- INTU (inturned planar cell polarity protein)
- KDM6A (lysine demethylase 6A)
- KMT2A (lysine methyltransferase 2A)
- KMT2D (lysine methyltransferase 2D)
- MBD5 (methyl-CpG binding domain protein 5)
- MECOM (MDS1 and EVI1 complex locus)
- MIR17HG (miR-17-92a-1 cluster host gene)
- MYCN (MYCN proto-oncogene, bHLH transcription factor)
- NIN (ninein)
- NOG (noggin)
- PCNT (pericentrin)
- PDE4D (phosphodiesterase 4D)
- PHF6 (PHD finger protein 6)
- POLA1 (DNA polymerase alpha 1, catalytic subunit)
- PTBP1 (polypyrimidine tract binding protein 1)
- PTH1R (parathyroid hormone 1 receptor)
- PUF60 (poly(U) binding splicing factor 60)
- PUM1 (pumilio RNA binding family member 1)
- RAI1 (retinoic acid induced 1)
- RBBP8 (RB binding protein 8, endonuclease)
- RMP64 (ribonuclease MRP subunit p64)
- ROR2 (ROR family WNT receptor 2)
- RUNX2 (RUNX family transcription factor 2)
- SLC26A2 (solute carrier family 26 member 2)
- SRCAP (Snf2 related CREBBP activator protein)
- TBX5 (T-box transcription factor 5)
- TFAP2B (transcription factor AP-2 beta)
- TOP2B (DNA topoisomerase II beta)
- TRPV4 (transient receptor potential cation channel subfamily V member 4)
- VAC14 (VAC14 component of PIKFYVE complex)
- WNT5A (Wnt family member 5A)
- ZRSR2 (zinc finger CCCH-type, RNA binding motif and serine/arginine rich 2)
